positive regulation of myelination
Canis lupus familiaris, Gene Ontology annotations

Any process that activates or increases the frequency, rate or extent of the formation of a myelin sheath around nerve axons.

Identifier: GO:0031643
Synonyms: up regulation of myelination; up-regulation of myelination; upregulation of myelination
Parent terms: is a regulation of myelination; is a positive regulation of nervous system process; is a positive regulation of cellular process
Regulates: positively regulates myelination
Aspect: biological process
Evidence codes: IBA biological aspect of ancestor; IEA electronic annotation

Genes annotated directly (4):
- TNFRSF1B (TNF receptor superfamily member 1B): involved in, IBA; IEA
- CDK18 (cyclin dependent kinase 18): involved in, IEA
- CST7 (cystatin F): involved in, IBA; IEA
- RNF10 (ring finger protein 10): involved in, IBA; IEA
